Myo10
Mus musculus, miEAA, NPInter mature

microRNAs (34):
mmu-miR-669n mmu-miR-532-3p mmu-miR-1946a mmu-miR-543-3p mmu-miR-130b-3p mmu-miR-363-3p mmu-miR-7670-3p mmu-miR-466k mmu-miR-204-5p mmu-miR-466g mmu-miR-92b-3p mmu-miR-702-3p mmu-miR-367-3p mmu-miR-666-3p mmu-miR-32-5p mmu-miR-466f-3p mmu-miR-338-3p mmu-miR-466d-3p mmu-miR-25-3p mmu-miR-574-3p mmu-miR-6240 mmu-miR-433-3p mmu-miR-92a-3p mmu-miR-669o-5p mmu-miR-211-5p
mmu-miR-125b-2-3p mmu-miR-697 mmu-miR-1960 mmu-miR-1954 mmu-miR-1893 mmu-miR-669f-3p mmu-miR-9-3p mmu-miR-744-3p mmu-miR-155-5p
